# EP300 (EP300 lysine acetyltransferase) (part 11 of 15)

Organism: Homo sapiens
Source: GTRD 20.06
Method: at least one ChIP-seq meta-cluster of the factor in the promoter, -1000 to +100 bp from the transcription start site

Bound genes, continued:
LOC105373390, LOC105373418, LOC105373440, LOC105373496, LOC105373643, LOC105373757, LOC105373845, LOC105373876, LOC105373888, LOC105373953, LOC105373974, LOC105374041, LOC105374042, LOC105374088, LOC105374114, LOC105374171, LOC105374235, LOC105374308, LOC105374328, LOC105374409, LOC105374428, LOC105374516, LOC105374524, LOC105374593, LOC105374642,
LOC105374655, LOC105374768, LOC105374769, LOC105374780, LOC105374796, LOC105374901, LOC105374910, LOC105374971, LOC105375070, LOC105375115, LOC105375148, LOC105375224, LOC105375233, LOC105375341, LOC105375342, LOC105375344, LOC105375366, LOC105375448, LOC105375483, LOC105375610, LOC105375635, LOC105375638, LOC105375743, LOC105375781, LOC105375814,
LOC105375826, LOC105375844, LOC105375875, LOC105375878, LOC105375888, LOC105375903, LOC105375924, LOC105375971, LOC105375977, LOC105375992, LOC105376060, LOC105376174, LOC105376219, LOC105376292, LOC105376314, LOC105376350, LOC105376429, LOC105376567, LOC105376588, LOC105376654, LOC105376713, LOC105376805, LOC105376892, LOC105376944, LOC105377043,
LOC105377134, LOC105377155, LOC105377198, LOC105377205, LOC105377253, LOC105377261, LOC105377329, LOC105377366, LOC105377480, LOC105377543, LOC105377603, LOC105377672, LOC105377730, LOC105377858, LOC105378044, LOC105378066, LOC105378209, LOC105378242, LOC105378305, LOC105378333, LOC105378482, LOC105378933, LOC105379030, LOC105379109, LOC105379178,
LOC105379224, LOC105379230, LOC105379292, LOC105379311, LOC105379327, LOC105379340, LOC105379350, LOC105379699, LOC107984010, LOC107984098, LOC107984195, LOC107984377, LOC107984399, LOC107984574, LOC107984588, LOC107984643, LOC107984784, LOC107984807, LOC107984851, LOC107984918, LOC107984948, LOC107985020, LOC107985101, LOC107985122, LOC107985126,
LOC107985213, LOC107985433, LOC107985453, LOC107985532, LOC107985535, LOC107985579, LOC107985688, LOC107985876, LOC107986178, LOC107986208, LOC107986277, LOC107986281, LOC107986337, LOC107986400, LOC107986448, LOC107986453, LOC107986494, LOC107986768, LOC107986822, LOC107986837, LOC107986951, LOC112267969, LOC112267977, LOC112268032, LOC112268136,
LOC112268198, LOC112268252, LOC112268270, LOC112268410, LOC112268411, LOC115308161, LOC117779438, LOC122455340, LOC122526780, LOC124900174, LOC124900175, LOC124900179, LOC124900180, LOC124900186, LOC124900187, LOC124900188, LOC124900192, LOC124900193, LOC124900197, LOC124900198, LOC124900200, LOC124900202, LOC124900203, LOC124900209, LOC124900212,
LOC124900217, LOC124900219, LOC124900226, LOC124900227, LOC124900228, LOC124900229, LOC124900235, LOC124900237, LOC124900238, LOC124900239, LOC124900240, LOC124900243, LOC124900246, LOC124900256, LOC124900259, LOC124900260, LOC124900262, LOC124900263, LOC124900265, LOC124900267, LOC124900268, LOC124900270, LOC124900271, LOC124900275, LOC124900277,
LOC124900282, LOC124900284, LOC124900285, LOC124900291, LOC124900296, LOC124900305, LOC124900306, LOC124900307, LOC124900311, LOC124900316, LOC124900320, LOC124900322, LOC124900324, LOC124900326, LOC124900328, LOC124900333, LOC124900339, LOC124900346, LOC124900348, LOC124900352, LOC124900356, LOC124900361, LOC124900363, LOC124900364, LOC124900366,
LOC124900370, LOC124900372, LOC124900375, LOC124900380, LOC124900382, LOC124900383, LOC124900399, LOC124900406, LOC124900407, LOC124900409, LOC124900414, LOC124900421, LOC124900425, LOC124900428, LOC124900429, LOC124900430, LOC124900433, LOC124900439, LOC124900450, LOC124900452, LOC124900460, LOC124900473, LOC124900476, LOC124900481, LOC124900488,
LOC124900502, LOC124900503, LOC124900516, LOC124900519, LOC124900521, LOC124900522, LOC124900530, LOC124900531, LOC124900533, LOC124900535, LOC124900536, LOC124900540, LOC124900552, LOC124900554, LOC124900557, LOC124900558, LOC124900559, LOC124900560, LOC124900562, LOC124900609, LOC124900632, LOC124900637, LOC124900775, LOC124900824, LOC124900886,
LOC124900890, LOC124900893, LOC124901020, LOC124901048, LOC124901122, LOC124901165, LOC124901186, LOC124901194, LOC124901196, LOC124901221, LOC124901355, LOC124901405, LOC124901409, LOC124901449, LOC124901499, LOC124901505, LOC124901506, LOC124901507, LOC124901508, LOC124901527, LOC124901528, LOC124901582, LOC124901604, LOC124901619, LOC124901635,
LOC124901859, LOC124901861, LOC124901990, LOC124902013, LOC124902045, LOC124902062, LOC124902076, LOC124902081, LOC124902100, LOC124902105, LOC124902108, LOC124902178, LOC124902280, LOC124902439, LOC124902453, LOC124902477, LOC124902479, LOC124902537, LOC124902542, LOC124902571, LOC124902573, LOC124902623, LOC124902629, LOC124902723, LOC124902727,
LOC124902752, LOC124902769, LOC124902815, LOC124902826, LOC124902827, LOC124902828, LOC124902847, LOC124902860, LOC124902888, LOC124902897, LOC124902923, LOC124902940, LOC124902964, LOC124902995, LOC124903031, LOC124903037, LOC124903074, LOC124903098, LOC124903100, LOC124903372, LOC124903387, LOC124903398, LOC124903418, LOC124903420, LOC124903422,
LOC124903523, LOC124903567, LOC124903587, LOC124903590, LOC124903615, LOC124903629, LOC124903667, LOC124903670, LOC124903750, LOC124903780, LOC124903852, LOC124903916, LOC124903931, LOC124903956, LOC124904039, LOC124904048, LOC124904072, LOC124904116, LOC124904137, LOC124904151, LOC124904153, LOC124904154, LOC124904242, LOC124904403, LOC124904411,
LOC124904441, LOC124904478, LOC124904498, LOC124904522, LOC124904535, LOC124904542, LOC124904544, LOC124904546, LOC124904553, LOC124904580, LOC124904582, LOC124904613, LOC124904631, LOC124904634, LOC124904640, LOC124904642, LOC124904668, LOC124904669, LOC124904671, LOC124904686, LOC124904695, LOC124904710, LOC124904715, LOC124904769, LOC124904778,
LOC124904795, LOC124904812, LOC124904813, LOC124904863, LOC124904880, LOC124904882, LOC124904890, LOC124904917, LOC124904963, LOC124904965, LOC124904983, LOC124905013, LOC124905040, LOC124905065, LOC124905067, LOC124905068, LOC124905069, LOC124905092, LOC124905119, LOC124905134, LOC124905166, LOC124905170, LOC124905176, LOC124905258, LOC124905266,
LOC124905270, LOC124905291, LOC124905349, LOC124905716, LOC124905951, LOC124906013, LOC124906135, LOC124906140, LOC124906142, LOC124906143, LOC124906144, LOC124906147, LOC124906194, LOC124906196, LOC124906209, LOC124906340, LOC124906345, LOC124906346, LOC124906347, LOC124906348, LOC124906377, LOC124906379, LOC124906380, LOC124906551, LOC124906685,
LOC124906712, LOC124906892, LOC124907725, LOC124907748, LOC124907760, LOC124907880, LOC124907890, LOC124907913, LOC124907978, LOC124908058, LOC124908064, LOC124909376, LOC124909383, LOC124909401, LOC124909425, LOC124909446, LOC124909496, LOC127814295, LOC128071543, LOC158434, LOC196469, LOC283038, LOC283299, LOC283683, LOC284788,
LOC284798, LOC285638, LOC286083, LOC317727, LOC339666, LOC339685, LOC340512, LOC375196, LOC388248, LOC388282, LOC389199, LOC389602, LOC390332, LOC390846, LOC391768, LOC392180, LOC392196, LOC392266, LOC392787, LOC400026, LOC400622, LOC400627, LOC400748, LOC401442, LOC401703,
LOC402229, LOC403312, LOC441179, LOC441239, LOC442427, LOC442497, LOC613206, LOC642474, LOC643381, LOC644169, LOC644909, LOC645482, LOC645967, LOC646012, LOC646548, LOC646870, LOC647132, LOC652549, LOC729654, LOC729732, LOC730098, LOC730338, LOC730668, LOC780529, LOC791091,
LOC93429, LOC93463, LOH12CR2, LOLI1, LONP1, LONP2, LONRF1, LONRF2, LONRF2P1, LONRF3, LOX, LOXHD1, LOXL1, LOXL1-AS1, LOXL2, LOXL2-AS1, LOXL3, LOXL4, LPA, LPAL2, LPAR1, LPAR2, LPAR3, LPAR4, LPAR5,
LPAR6, LPCAT1, LPCAT2, LPCAT3, LPCAT4, LPGAT1, LPGAT1-AS1, LPIN1, LPIN2, LPIN3, LPL, LPP, LPP-AS2, LPXN, LRAT, LRATD1, LRATD2, LRBA, LRBA-AS1, LRCH1, LRCH3, LRCH4, LRCOL1, LRFN2, LRFN3,
LRFN4, LRFN5, LRG1, LRGUK, LRIF1, LRIG1, LRIG2, LRIG2-DT, LRIG3, LRIG3-DT, LRIT3, LRMDA, LRP1, LRP1-AS, LRP10, LRP11, LRP11-AS1, LRP12, LRP1B, LRP2, LRP2BP, LRP3, LRP4, LRP4-AS1, LRP5,
LRP5L, LRP6, LRP8, LRPAP1, LRPPRC, LRR1, LRRC1, LRRC10B, LRRC14, LRRC14B, LRRC15, LRRC17, LRRC19, LRRC2, LRRC2-AS1, LRRC20, LRRC23, LRRC24, LRRC25, LRRC26, LRRC27, LRRC28, LRRC3-DT, LRRC31, LRRC32,
LRRC32-AS1, LRRC34, LRRC36, LRRC37A11P, LRRC37A14P, LRRC37A15P, LRRC37A17P, LRRC37A3, LRRC37A5P, LRRC37A6P, LRRC37A7P, LRRC37B, LRRC38, LRRC3B, LRRC3C, LRRC4, LRRC40, LRRC41, LRRC42, LRRC43, LRRC45, LRRC46, LRRC47, LRRC49, LRRC4B,
LRRC4C, LRRC51, LRRC52, LRRC52-AS1, LRRC53, LRRC56, LRRC57, LRRC58, LRRC59, LRRC61, LRRC63, LRRC66, LRRC69, LRRC7, LRRC70, LRRC71, LRRC73, LRRC74B, LRRC75A, LRRC75B, LRRC77P, LRRC78P, LRRC8A, LRRC8B, LRRC8C,
LRRC8C-DT, LRRC8D, LRRC8E, LRRC9, LRRCC1, LRRD1, LRRFIP1, LRRFIP2, LRRIQ1, LRRIQ3, LRRIQ4, LRRK1, LRRK2, LRRN1, LRRN2, LRRN3, LRRN4, LRRN4CL, LRRTM1, LRRTM2, LRRTM3, LRRTM4, LRRTM4-AS1, LRSAM1, LRTM1,
LRTM2, LRWD1, LSAMP, LSG1, LSM1, LSM10, LSM11, LSM12, LSM14A, LSM14B, LSM2, LSM2P1, LSM3, LSM4, LSM5, LSM6, LSM7, LSM8, LSMEM1, LSMEM2, LSP1, LSP1P1, LSP1P4, LSR, LSS,
LST1, LTA, LTA4H, LTAP1, LTB, LTB4R, LTB4R2, LTBP1, LTBP2, LTBP3, LTBP4, LTBR, LTC4S, LTF, LTN1, LTO1, LTV1, LTV1P1, LUARIS, LUC7L, LUC7L2, LUC7L3, LUCAT1, LUM, LUNAR1,
LURAP1, LURAP1L, LURAP1L-AS1, LUZP1, LUZP2, LVRN, LXN, LY6D, LY6E, LY6G5B, LY6G5C, LY6G6C, LY6G6D, LY6H, LY6K, LY6L, LY6S-AS1, LY75, LY75-CD302, LY86, LY86-AS1, LY9, LY96, LYAR, LYG1,
LYG2, LYL1, LYLDT1, LYN, LYNX1, LYPD1, LYPD2, LYPD3, LYPD4, LYPD5, LYPD6, LYPD6B, LYPD8, LYPLA1, LYPLA2, LYPLAL1, LYPLAL1-DT, LYRM1, LYRM2, LYRM4, LYRM7, LYRM9, LYSET, LYSMD1, LYSMD2,
LYSMD3, LYSMD4, LYST, LYVE1, LYZ, LYZL2, LYZL4, LZIC, LZTFL1, LZTR1, LZTS1, LZTS1-AS1, LZTS2, LZTS3, M1AP, M6PR, MAB21L2, MAB21L3, MAB21L4, MACC1, MACC1-AS1, MACC1-OT1, MACF1, MACIR, MACO1,
MACROD1, MACROD2, MACROD2-IT1, MACROH2A1, MACROH2A2, MAD1L1, MAD2L1, MAD2L1BP, MAD2L2, MADCAM1, MADD, MADD-AS1, MAEA, MAEL, MAF, MAF1, MAFA, MAFA-AS1, MAFB, MAFF, MAFG, MAFG-AS1, MAFK, MAFTRR, MAG,
MAGEA1, MAGEA10, MAGEA11, MAGEA12, MAGEA4, MAGEA4-AS1, MAGEA8, MAGEB1, MAGEB2, MAGED1, MAGED2, MAGEE1, MAGEF1, MAGEH1, MAGEL2, MAGI1, MAGI1-AS1, MAGI1-IT1, MAGI2, MAGI2-AS3, MAGI3, MAGIX, MAGOH, MAGOH-DT, MAGOHB,
MAGT1, MAHAC, MAIP1, MAJIN, MAK, MAK16, MAL, MAL2, MALAT1, MALL, MALRD1, MALRD1-AS1, MALSU1, MALT1, MALT1-AS1, MAMDC2, MAMDC2-AS1, MAMDC4, MAML1, MAML2, MAML3, MAMLD1, MAMSTR, MAN1A1, MAN1A2,
MAN1B1, MAN1B1-DT, MAN1C1, MAN2A1, MAN2A2, MAN2B1, MAN2B2, MAN2C1, MANBA, MANBAL, MANCR, MANEA, MANEA-DT, MANEAL, MANEALP1, MANF, MANSC1, MANSC4, MAOA, MAOB, MAP10, MAP1A, MAP1B, MAP1LC3A, MAP1LC3B,
MAP1LC3B2, MAP1LC3C, MAP1S, MAP2, MAP2K1, MAP2K2, MAP2K3, MAP2K4, MAP2K4P1, MAP2K5, MAP2K5-DT, MAP2K6, MAP2K7, MAP3K1, MAP3K10, MAP3K11, MAP3K12, MAP3K13, MAP3K14, MAP3K15, MAP3K19, MAP3K2, MAP3K2-DT, MAP3K20, MAP3K21,
MAP3K3, MAP3K4, MAP3K4-AS1, MAP3K5, MAP3K5-AS1, MAP3K6, MAP3K7, MAP3K7CL, MAP3K8, MAP3K9, MAP3K9-DT, MAP4, MAP4K1, MAP4K1-AS1, MAP4K2, MAP4K3, MAP4K3-DT, MAP4K4, MAP4K5, MAP6, MAP6D1, MAP7, MAP7-AS1, MAP7D1, MAP7D2,
MAP7D3, MAP9, MAPDA, MAPK1, MAPK10, MAPK10-AS1, MAPK11, MAPK12, MAPK13, MAPK14, MAPK15, MAPK1IP1L, MAPK3, MAPK4, MAPK6, MAPK6-DT, MAPK7, MAPK8, MAPK8IP1, MAPK8IP2, MAPK8IP3, MAPK8IP3-AS1, MAPK9, MAPK9-DT, MAPKAP1,
MAPKAPK2, MAPKAPK3, MAPKAPK5, MAPKAPK5-AS1, MAPKBP1, MAPRE1, MAPRE2, MAPRE3, MAPRE3-AS1, MAPT, MAPT-IT1, MARCHF1, MARCHF10, MARCHF10-AS1, MARCHF10-DT, MARCHF11, MARCHF11-AS1, MARCHF2, MARCHF3, MARCHF4, MARCHF5, MARCHF6, MARCHF6-DT, MARCHF7, MARCHF8,
MARCHF9, MARCKS, MARCKSL1, MARCO, MARCOL, MARF1, MARK1, MARK2, MARK2P10, MARK2P13, MARK2P18, MARK2P19, MARK2P4, MARK2P5, MARK3, MARK4, MARS1, MARS2, MARVELD1, MARVELD2, MARVELD3, MAS1, MASCRNA, MASP1, MASP2,
MAST1, MAST2, MAST3, MAST4, MASTL, MAT1A, MAT2A, MAT2B, MATCAP1, MATCAP2, MATK, MATN1, MATN1-AS1, MATN2, MATN3, MATN4, MATR3, MAU2, MAVS, MAX, MAX-AS1, MAZ, MB, MB21D2, MBD1,
MBD2, MBD3, MBD3L1, MBD4, MBD5, MBD6, MBIP, MBL1P, MBL2, MBL3P, MBLAC1, MBLAC2, MBNL1, MBNL1-AS1, MBNL2, MBNL3, MBOAT1, MBOAT2, MBOAT4, MBOAT7, MBP, MBTD1, MBTPS1, MBTPS2, MC1R,
MC3R, MC4R, MC5R, MCAM, MCAT, MCC, MCCC1, MCCC2, MCEE, MCEMP1, MCF2, MCF2L, MCF2L2, MCFD2, MCHR1, MCHR2-AS1, MCIDAS, MCL1, MCM10, MCM2, MCM3, MCM3AP, MCM3AP-AS1, MCM4, MCM5,
MCM6, MCM7, MCM8, MCM8-AS1, MCM9, MCMBP, MCMDC2, MCOLN1, MCOLN2, MCOLN3, MCPH1, MCPH1-DT, MCRIP1, MCRIP2, MCRIP2P2, MCRS1, MCTP1, MCTP2, MCTS1, MCTS2, MCU, MCUB, MCUR1, MDC1, MDC1-AS1,
MDFI, MDFIC, MDFIC2, MDGA1, MDGA2, MDH1, MDH1B, MDH2, MDK, MDM2, MDM4, MDN1, MDP1, MDS2, ME1, ME2, ME3, MEA1, MEAF6, MEAK7, MECOM, MECP2, MECR, MED1, MED10,
MED11, MED12, MED12L, MED13, MED13L, MED14, MED15, MED15P9, MED16, MED17, MED18, MED19, MED20, MED21, MED22, MED23, MED24, MED25, MED26, MED27, MED28, MED28-DT, MED28P2, MED28P5, MED29,
MED30, MED31, MED4, MED6, MED7, MED8, MED9, MEDAG, MEF2A, MEF2C, MEF2C-AS1, MEF2C-AS2, MEF2D, MEFV, MEG3, MEGF10, MEGF11, MEGF6, MEGF8, MEGF9, MEI1, MEI4, MEIG1, MEIKIN, MEIOB,
MEIOC, MEIS1, MEIS1-AS2, MEIS2, MEIS3, MELK, MELTF, MELTF-AS1, MEMO1, MEMO1P4, MEN1, MEOX1, MEOX2, MEP1A, MEP1B, MEPCE, MERTK, MESD, MESDP1, MESP1, MESP2, MEST, MESTIT1, MET, METAP1,
METAP1D, METAP2, Metazoa_SRP, METRN, METRNL, METTL1, METTL13, METTL14, METTL14-DT, METTL15, METTL15P3, METTL16, METTL17, METTL18, METTL21A, METTL21AP1, METTL21C, METTL22, METTL23, METTL24, METTL25, METTL25B, METTL26, METTL27, METTL2A,
METTL2B, METTL3, METTL4, METTL5, METTL5P2, METTL5P3, METTL5P4, METTL6, METTL8, METTL9, MEX3A, MEX3B, MEX3C, MEX3D, MFAP1, MFAP2, MFAP3, MFAP4, MFAP5, MFF, MFF-DT, MFGE8, MFHAS1, MFN1, MFN1P1,
MFN2, MFNG, MFRP, MFSD1, MFSD11, MFSD12, MFSD2A, MFSD2B, MFSD6, MFSD6L, MFSD8, MGA, MGAM, MGAM2, MGARP, MGAT1, MGAT2, MGAT3, MGAT4A, MGAT4B, MGAT4C, MGAT4D, MGAT5, MGAT5B, MGC12916,
MGC16275, MGC27382, MGLL, MGME1, MGMT, MGP, MGRN1, MGST1, MGST2, MGST3, MHENCR, MIA, MIA2, MIA2-AS1, MIA3, MIAT, MIATNB, MIB1, MIB2, MICA, MICA-AS1, MICAL1, MICAL2, MICAL3, MICALL1,
MICALL2, MICB, MICOS10, MICOS10-DT, MICOS13, MICU1, MICU2, MICU3, MID1, MID1IP1, MID2, MIDEAS, MIDEAS-AS1, MIDN, MIEF1, MIEF2, MIEN1, MIER1, MIER2, MIER3, MIF, MIF4GD, MIF4GD-DT, MIGA1, MIGA2,
MIIP, MILIP, MILR1, MIMS1, MIMS2, MIMT1, MINAR1, MINAR2, MINCR, MINDY1, MINDY2, MINDY2-DT, MINDY3, MINDY4, MINK1, MINPP1, MIOS, MIOX, MIOXP1, MIP, MIPEP, MIPEPP3, MIPOL1, MIR1-1, MIR1-1HG,
MIR100, MIR100HG, MIR101-1, MIR101-2, MIR103A1, MIR103A2, MIR103B1, MIR103B2, MIR106AHG, MIR106B, MIR10B, MIR1180, MIR1205, MIR1206, MIR1207, MIR1208, MIR1224, MIR1225, MIR1227, MIR1229, MIR122HG, MIR1238, MIR124-1HG, MIR124-2, MIR124-2HG,
MIR124-3, MIR1243, MIR1244-3, MIR1245B, MIR1249, MIR1250, MIR1251, MIR1253, MIR1258, MIR125A, MIR125B1, MIR125B2, MIR126, MIR1260A, MIR1260B, MIR1262, MIR1265, MIR1266, MIR1269B, MIR127, MIR1272, MIR1273C, MIR1275, MIR1278, MIR128-1,
MIR128-2, MIR1282, MIR1284, MIR1285-1, MIR1285-2, MIR1286, MIR1288, MIR1289-1, MIR1289-2, MIR129-2, MIR1290, MIR1293, MIR1296, MIR1297, MIR1298, MIR1301, MIR1302-3, MIR1302-4, MIR1302-6, MIR1302-8, MIR1303, MIR1305, MIR130A, MIR130AHG, MIR132,
MIR1321, MIR1322, MIR133A1HG, MIR1343, MIR135A1, MIR135B, MIR137HG, MIR138-2, MIR139, MIR140, MIR141, MIR142HG, MIR145, MIR146B, MIR1470, MIR1471, MIR148A, MIR148B, MIR149, MIR150, MIR151A, MIR152, MIR153-1, MIR153-2, MIR1537,
MIR1538, MIR154, MIR155HG, MIR15B, MIR16-2, MIR17HG, MIR181A2HG, MIR181B2, MIR181C, MIR181D, MIR182, MIR183, MIR184, MIR185, MIR186, MIR188, MIR190A, MIR190B, MIR191, MIR1912, MIR1913, MIR1915, MIR1915HG, MIR193A, MIR193B,
MIR193BHG, MIR194-1, MIR194-2HG, MIR196A1, MIR196A2, MIR199A1, MIR199A2, MIR199B, MIR200A, MIR200B, MIR200C, MIR200CHG, MIR202HG, MIR203A, MIR203B, MIR2052, MIR2053, MIR2054, MIR205HG, MIR206, MIR210, MIR210HG, MIR211, MIR2113, MIR2113HG,
MIR2114, MIR2115, MIR2117HG, MIR212, MIR216A, MIR216B, MIR219A1, MIR219A2HG, MIR221, MIR222, MIR223HG, MIR2276, MIR22HG, MIR2355, MIR23A, MIR23B, MIR25, MIR26A1, MIR26A2, MIR26B, MIR27A, MIR27B, MIR28, MIR2909, MIR297,
MIR298, MIR300, MIR301A, MIR301B, MIR302A, MIR302C, MIR302CHG, MIR302D, MIR302F, MIR3065, MIR3074, MIR30A, MIR30B, MIR30C1, MIR30C2, MIR30D, MIR30E, MIR3117, MIR3119-2, MIR3120, MIR3121, MIR3122, MIR3123, MIR3124, MIR3126,
MIR3128, MIR3129, MIR3131, MIR3132, MIR3135A, MIR3135B, MIR3139, MIR3140, MIR3141, MIR3142, MIR3142HG, MIR3143, MIR3146, MIR3147, MIR3147HG, MIR3149, MIR3150A, MIR3150BHG, MIR3151, MIR3153, MIR3154, MIR3155A, MIR3156-2, MIR3157, MIR3158-1,
MIR3159, MIR3160-1, MIR3160-2, MIR3161, MIR3162, MIR3163, MIR3164, MIR3165, MIR3166, MIR3168, MIR3170, MIR3171, MIR3173, MIR3174, MIR3178, MIR3180-4, MIR3180-5, MIR3181, MIR3183, MIR3185, MIR3186, MIR3187, MIR3188, MIR3189, MIR3190,
MIR3192, MIR3193, MIR3195, MIR3196, MIR3197, MIR3199-2, MIR31HG, MIR3202-2, MIR320A, MIR320C1, MIR323B, MIR324, MIR325HG, MIR326, MIR337, MIR338, MIR339, MIR33A, MIR33B, MIR345, MIR346, MIR34AHG, MIR34B, MIR34C, MIR3529,
MIR3611, MIR3612, MIR3613, MIR3617, MIR3619, MIR362, MIR3621, MIR3622B, MIR3646, MIR3648-2, MIR3649, MIR3650, MIR3657, MIR3659, MIR3659HG, MIR365A, MIR365BHG, MIR3660, MIR3661, MIR3662, MIR3663, MIR3664, MIR3665, MIR3667HG, MIR3668,
MIR367, MIR3678, MIR3680-1, MIR3680-2, MIR3681, MIR3681HG, MIR3682, MIR3684, MIR3686, MIR3688-1, MIR3688-2, MIR3692, MIR371A, MIR372, MIR374B, MIR375, MIR376A1, MIR376B, MIR377, MIR378A, MIR378D2HG, MIR378F, MIR378G, MIR379, MIR381,
MIR383, MIR3909, MIR3912, MIR3913-1, MIR3914-1, MIR3915, MIR3921, MIR3922, MIR3923, MIR3924, MIR3925, MIR3926-2, MIR3927, MIR3928, MIR3929, MIR3934, MIR3935, MIR3936HG, MIR3938, MIR3939, MIR3942, MIR3945, MIR3945HG, MIR3972, MIR3973,
MIR3974, MIR3975, MIR3976HG, MIR3978, MIR409, MIR412, MIR421, MIR425, MIR4251, MIR4252, MIR4256, MIR4257, MIR4258, MIR4259, MIR4262, MIR4263, MIR4266, MIR4269, MIR4272, MIR4273, MIR4275, MIR4276, MIR4277, MIR4278, MIR4279,
MIR4280HG, MIR4281, MIR4285, MIR4287, MIR4288, MIR4289, MIR429, MIR4290, MIR4290HG, MIR4292, MIR4293, MIR4294, MIR4295, MIR4296, MIR4297, MIR4299, MIR4300HG, MIR4305, MIR4306, MIR4307, MIR4307HG, MIR4309, MIR4310, MIR4311, MIR4314,
MIR4317, MIR4319, MIR4320, MIR4322, MIR4323, MIR4325, MIR4328, MIR4422HG, MIR4425, MIR4428, MIR4429, MIR4431, MIR4432HG, MIR4433B, MIR4434, MIR4435-1, MIR4435-2, MIR4435-2HG, MIR4436A, MIR4437, MIR4439, MIR4441, MIR4443, MIR4444-2, MIR4446,
MIR4448, MIR4449, MIR4450, MIR4451, MIR4453HG, MIR4455, MIR4457, MIR4458HG, MIR4462, MIR4466, MIR4470, MIR4471, MIR4472-1, MIR4472-2, MIR4474, MIR4476, MIR4477A, MIR4477B, MIR4479, MIR4482, MIR4486, MIR4487, MIR4488, MIR4490, MIR4491,
MIR4492, MIR4493, MIR4495, MIR4497, MIR4499, MIR449C, MIR4500, MIR4500HG, MIR4503, MIR4505, MIR4506, MIR4507, MIR4508, MIR4510, MIR4512, MIR4513, MIR4515, MIR4519, MIR4520-1, MIR4520-2, MIR4521, MIR4522, MIR4524B, MIR4525, MIR4526,
MIR4527, MIR4527HG, MIR4528, MIR4529, MIR4530, MIR4531, MIR4536-1, MIR4536-2, MIR4538, MIR4539, MIR4540, MIR4632, MIR4633, MIR4634, MIR4638, MIR4644, MIR4645, MIR4646, MIR4653, MIR4655, MIR4659A, MIR4659B, MIR4661, MIR4662A, MIR4663,
MIR4664, MIR4665, MIR4669, MIR4672, MIR4673, MIR4674, MIR4676, MIR4677, MIR4678, MIR4679-1, MIR4679-2, MIR4681, MIR4685, MIR4689, MIR4690, MIR4692, MIR4693, MIR4695, MIR4696, MIR4697HG, MIR4703, MIR4705, MIR4706, MIR4708, MIR4710,
MIR4711, MIR4714, MIR4715, MIR4716, MIR4719, MIR4725, MIR4726, MIR4727, MIR4728, MIR4729, MIR4733, MIR4733HG, MIR4734, MIR4736, MIR4739, MIR4740, MIR4742, MIR4746, MIR4748, MIR4749, MIR4752, MIR4754, MIR4756, MIR4757, MIR4759,
MIR4764, MIR4766, MIR4767, MIR4769, MIR4770, MIR4772, MIR4773-1, MIR4773-2, MIR4776-2, MIR4777, MIR4780, MIR4783, MIR4786, MIR4787, MIR4790, MIR4794, MIR4795, MIR4796, MIR4799, MIR4801, MIR4802, MIR4803, MIR4804, MIR483, MIR486-2,
MIR487B, MIR488, MIR490, MIR491, MIR4999, MIR499B, MIR5000, MIR5003, MIR5008, MIR5009, MIR500A, MIR503, MIR505, MIR5087, MIR5088, MIR5089, MIR5091, MIR5092, MIR5093, MIR5094, MIR5100, MIR512-1, MIR512-2, MIR513A2, MIR516B2,
MIR517B, MIR517C, MIR5188, MIR5189, MIR5190, MIR5191, MIR5192, MIR5194, MIR5195, MIR5197, MIR519B, MIR519D, MIR519E, MIR520B, MIR520E, MIR520F, MIR525, MIR526B, MIR532, MIR541, MIR548A1, MIR548AC, MIR548AE2, MIR548AG1, MIR548AG2,
MIR548AH, MIR548AJ1, MIR548AL, MIR548AM, MIR548AQ, MIR548AS, MIR548AU, MIR548AW, MIR548AY, MIR548BB, MIR548C, MIR548D1, MIR548F1, MIR548F2, MIR548F3, MIR548F4, MIR548F5, MIR548H1, MIR548H2, MIR548H3, MIR548H4, MIR548H5, MIR548J, MIR548K, MIR548M,
MIR548Q, MIR548T, MIR548V, MIR548X, MIR548X2, MIR548XHG, MIR548Z, MIR549A, MIR550A1, MIR550A2, MIR550B1, MIR550B2, MIR551A, MIR551B, MIR553, MIR554, MIR5571, MIR5585, MIR5587, MIR5588, MIR559, MIR561, MIR567, MIR5680, MIR5681A,
MIR5682, MIR5683, MIR5684, MIR5685, MIR5687, MIR5688, MIR5689HG, MIR569, MIR5690, MIR5691, MIR5692A1, MIR5692C2, MIR5694, MIR5695, MIR5696, MIR5698, MIR5699, MIR570, MIR5700, MIR5702, MIR5707, MIR5708, MIR571, MIR5739, MIR574,
MIR575, MIR576, MIR577, MIR578, MIR5787, MIR579, MIR580, MIR581, MIR582, MIR583, MIR583HG, MIR584, MIR587, MIR589, MIR591, MIR592, MIR593, MIR595, MIR596, MIR599, MIR600HG, MIR601, MIR604, MIR605, MIR606,
MIR6068, MIR6069, MIR607, MIR6070, MIR6071, MIR6072, MIR6076, MIR6077, MIR608, MIR6080, MIR6081, MIR6083, MIR6089, MIR609, MIR6090, MIR6124, MIR6126, MIR6127, MIR6130, MIR6131, MIR615, MIR616, MIR6165, MIR617, MIR618,
MIR619, MIR620, MIR623, MIR625, MIR627, MIR633, MIR634, MIR635, MIR638, MIR640, MIR641, MIR642B, MIR643, MIR647, MIR648, MIR649, MIR6503, MIR6504, MIR6508, MIR6509, MIR6512, MIR6515, MIR654, MIR657, MIR661,
MIR663B, MIR670, MIR6715A, MIR6715B, MIR6718, MIR6719, MIR6720, MIR6726, MIR6728, MIR6730, MIR6731, MIR6735, MIR6737, MIR6738, MIR6739, MIR6745, MIR6746, MIR6747, MIR6749, MIR6750, MIR6752, MIR6753, MIR6754, MIR6760, MIR6763,
MIR6768, MIR6769B, MIR6771, MIR6772, MIR6774, MIR6775, MIR6777, MIR6779, MIR6781, MIR6782, MIR6783, MIR6784, MIR6786, MIR6790, MIR6792, MIR6794, MIR6795, MIR6797, MIR6798, MIR6799, MIR6807, MIR6809, MIR6811, MIR6813, MIR6814,
MIR6815, MIR6816, MIR6819, MIR6821, MIR6825, MIR6827, MIR6828, MIR6832, MIR6833, MIR6835, MIR6842, MIR6853, MIR6854, MIR6855, MIR6860, MIR6864, MIR6865, MIR6870, MIR6871, MIR6876, MIR6880, MIR6888, MIR6892, MIR7-2, MIR7-3,
MIR7-3HG, MIR708, MIR7111, MIR7150, MIR7151, MIR7152, MIR7153, MIR7154, MIR7155, MIR7156, MIR7157, MIR7158, MIR7160, MIR744, MIR759, MIR760, MIR762, MIR762HG, MIR765, MIR7702, MIR7843, MIR7845, MIR7848, MIR7849, MIR7850,
MIR7851, MIR7852, MIR7853, MIR7854, MIR7973-1, MIR7973-2, MIR7974, MIR7975, MIR7976, MIR7977, MIR802, MIR8053, MIR8057, MIR8059, MIR8060, MIR8061, MIR8063, MIR8064, MIR8070, MIR8073, MIR8074, MIR8075, MIR8077, MIR8079, MIR8080,
MIR8087, MIR8089, MIR8485, MIR874, MIR875, MIR885, MIR887, MIR890, MIR9-1, MIR9-1HG, MIR9-3HG, MIR924, MIR924HG, MIR93, MIR933, MIR941-1, MIR941-2, MIR941-3, MIR941-4, MIR942, MIR96, MIR99AHG, MIRLET7A1, MIRLET7A1HG, MIRLET7A2,
MIRLET7E, MIRLET7F1, MIRLET7I, MIRLET7IHG, MIS12, MIS18A, MIS18A-AS1, MIS18BP1, MISFA, MISO1, MISP, MISP3, MITD1, MITF, MIX23, MIXL1, MKI67, MKKS, MKLN1, MKLN1-AS, MKNK1, MKNK2, MKRN1, MKRN2, MKRN2OS,
MKRN3, MKS1, MKX, MLANA, MLC1, MLEC, MLF1, MLF1-DT, MLF2, MLH1, MLH3, MLIP-IT1, MLKL, MLLT1, MLLT10, MLLT11, MLLT3, MLLT6, MLNR, MLPH, MLST8, MLX, MLXIP, MLXIPL, MLYCD,
MMAB, MMACHC, MMACHCP1, MMADHC, MMADHC-DT, MMD, MMD2, MME, MMEL1, MMGT1, MMP1, MMP10, MMP11, MMP12, MMP13, MMP14, MMP15, MMP16, MMP17, MMP19, MMP2, MMP20, MMP20-AS1, MMP23B, MMP24,
MMP24OS, MMP25, MMP26, MMP28, MMP3, MMP7, MMP8, MMP9, MMRN1, MMRN2, MMS19, MMS22L, MMUT, MN1, MNAT1, MND1, MNDA, MNMIP1, MNS1, MNT, MNX1, MNX1-AS2, MOAP1, MOB1A, MOB1B,
MOB2, MOB3A, MOB3B, MOB3C, MOB4, MOBP, MOCOS, MOCS1, MOCS2, MOCS2-DT, MOCS3, MOG, MOGAT1, MOGAT2, MOGAT3, MOGS, MOK, MON1A, MON1B, MON2, MON2-AS1, MORC1, MORC2, MORC2-AS1, MORC3,
MORC4, MORF4L1, MORF4L2, MORN1, MORN2, MORN3, MORN4, MORN5, MOSMO, MOSPD1, MOSPD2, MOSPD3, MOV10, MOV10L1, MOXD1, MOXD2P, MPC1, MPC2, MPDU1, MPDU1-AS1, MPDZ, MPEG1, MPG, MPHOSPH10, MPHOSPH10P1,
MPHOSPH6, MPHOSPH8, MPHOSPH9, MPI, MPIG6B, MPL, MPLKIP, MPND, MPO, MPP1, MPP2, MPP3, MPP4, MPP7, MPPE1, MPPE1P2, MPPED1, MPPED2, MPRIP, MPST, MPV17, MPV17L, MPV17L2, MPZ, MPZL1,
MPZL2, MPZL3, MR1, MRAP, MRAP2, MRAS, MRC1, MRC2, MRE11, MREG, MRFAP1, MRFAP1L1, MRFAP1L2, MRGBP, MRGPRE, MRGPRF, MRGPRG-AS1, MRGPRX1, MRGPRX11P, MRGPRX2, MRGPRX4, MRGPRX7P, MRI1, MRLN, MRM1,
MRM2, MRM3, MRM3P1, MRNIP, MRNIP-DT, MRO, MROCKI, MROH1, MROH2A, MROH2B, MROH3P, MROH5, MROH6, MROH7, MROH7-TTC4, MROH8, MROH9, MRPL1, MRPL10, MRPL11, MRPL12, MRPL13, MRPL14, MRPL15, MRPL16,
MRPL17, MRPL18, MRPL19, MRPL2, MRPL20, MRPL20-AS1, MRPL21, MRPL22, MRPL22P1, MRPL23, MRPL24, MRPL27, MRPL28, MRPL3, MRPL30, MRPL32, MRPL33, MRPL34, MRPL35, MRPL35P1, MRPL36, MRPL37, MRPL38, MRPL39, MRPL4,
MRPL40, MRPL40P1, MRPL41, MRPL42, MRPL42P6, MRPL43, MRPL44, MRPL45, MRPL46, MRPL47, MRPL48, MRPL49, MRPL50, MRPL51, MRPL52, MRPL53, MRPL54, MRPL55, MRPL57, MRPL57P8, MRPL58, MRPL9, MRPS10, MRPS11, MRPS12,
MRPS14, MRPS15, MRPS16, MRPS17, MRPS17P3, MRPS17P5, MRPS18A, MRPS18B, MRPS18C, MRPS2, MRPS21, MRPS21P5, MRPS22, MRPS23, MRPS24, MRPS25, MRPS26, MRPS27, MRPS28, MRPS30, MRPS30-DT, MRPS31, MRPS31P1, MRPS31P5, MRPS33,
MRPS34, MRPS35, MRPS36P3, MRPS5, MRPS5P4, MRPS6, MRPS7, MRPS9, MRPS9-AS1, MRPS9-AS2, MRRF, MRS2, MRS2P1, MRTFA, MRTFA-AS1, MRTFB, MRTO4, MS4A1, MS4A13, MS4A14, MS4A15, MS4A18, MS4A2, MS4A3, MS4A4A,
MS4A4E, MS4A6A, MS4A6E, MS4A7, MS4A8, MSANTD1, MSANTD2, MSANTD2-AS1, MSANTD3, MSANTD3-TMEFF1, MSANTD4, MSC, MSC-AS1, MSGN1, MSH2, MSH2-OT1, MSH3, MSH4, MSH5, MSH5-SAPCD1, MSH6, MSI1, MSI2, MSI2-AS1, MSL1,
MSL2, MSL3, MSL3P1, MSLN, MSLNL, MSMO1, MSMP, MSN, MSR1, MSRA, MSRB1, MSRB2, MSRB3, MSS51, MST1, MST1L, MST1R, MSTO1, MSX1, MSX2, MT-ATP6, MT-CO1, MT-CO2, MT-CO3, MT-CYB,
MT-ND1, MT-ND2, MT-ND3, MT-ND4, MT-ND4L, MT-ND5, MT-ND6, MT-RNR1, MT-RNR2, MT-TA, MT-TC, MT-TD, MT-TE, MT-TF, MT-TG, MT-TH, MT-TI, MT-TL1, MT-TL2, MT-TM, MT-TN, MT-TP, MT-TQ, MT-TR, MT-TS2,
MT-TT, MT-TV, MT-TW, MT-TY, MT1A, MT1E, MT1F, MT1G, MT1H, MT1IP, MT1JP, MT1M, MT1X, MT2A, MT3, MT4, MTA1, MTA1-DT, MTA2, MTA3, MTA3P1, MTAP, MTAPP2, MTARC1, MTARC2,
MTATP6P1, MTATP6P11, MTATP6P16, MTATP6P19, MTATP6P21, MTATP6P24, MTATP6P7, MTATP8P1, MTBP, MTCH1, MTCH2, MTCH2P1, MTCH2P3, MTCH2P4, MTCL1, MTCL2, MTCL3, MTCO1P11, MTCO1P12, MTCO1P20, MTCO1P27, MTCO1P3, MTCO1P30, MTCO1P38, MTCO1P39,
MTCO1P40, MTCO1P43, MTCO1P45, MTCO1P5, MTCO1P52, MTCO1P55, MTCO2P1, MTCO2P11, MTCO2P15, MTCO2P19, MTCO2P20, MTCO2P27, MTCO2P30, MTCO2P9, MTCO3P12, MTCO3P17, MTCO3P2, MTCO3P21, MTCO3P24, MTCO3P27, MTCO3P41, MTCO3P43, MTCO3P44, MTCO3P46, MTCO3P47
